# response to mannitol

Organism: Arabidopsis thaliana
Source: Gene Ontology annotations
Aspect: biological process
Evidence codes: IEP expression pattern; IMP mutant phenotype

Any process that results in a change in state or activity of a cell or an organism (in terms of movement, secretion, enzyme production, gene expression, etc.) as a result of a mannitol stimulus.

Genes annotated directly (26):
- ACL (acetone-cyanohydrin lyase): involved in, IEP PMID:30055263
- AT1G12080 (Vacuolar calcium-binding protein-like protein): acts upstream of positive effect, IEP PMID:17145720
- AT1G62480 (Vacuolar calcium-binding protein-like protein): acts upstream of positive effect, IEP PMID:17145720
- AT1G72180 (Leucine-rich receptor-like protein kinase family protein): involved in, IMP PMID:21431781
- AT2G41870 (Remorin family protein): involved in, IEP PMID:25289013
- AT3G24860 (Homeodomain-like superfamily protein): acts upstream of or within, IEP PMID:29420810
- AT3G46430 (ATP synthase): involved in, IEP PMID:18338219; IMP PMID:18338219
- AT3G57540 (Remorin family protein): involved in, IEP PMID:25289013
- AT3G59370 (Vacuolar calcium-binding protein-like protein): acts upstream of negative effect, IEP PMID:17145720
- AT4G17410 (DWNN domain, a CCHC-type zinc finger): involved in, IEP PMID:27676073
- AT4G35160 (O-methyltransferase family protein): involved in, IEP PMID:33924609
- AT5G21280 (hydroxyproline-rich glycoprotein family protein): involved in, IEP PMID:31250033
- AT5G23750 (Remorin family protein): involved in, IEP PMID:25289013
- Cand2 (Protein of unknown function, transmembrane-40): involved in, IEP PMID:33924609
- CIPK9 (CBL-interacting protein kinase 9): acts upstream of or within, IEP PMID:17486125
- LTI78 (low-temperature-responsive protein 78 (LTI78) / desiccation-responsive protein 29A (RD29A)): involved in, IEP PMID:9418048
- NSI (nuclear shuttle interacting): involved in, IEP PMID:33924609
- OMT1 (O-methyltransferase 1): involved in, IEP PMID:33924609
- RLP23 (receptor like protein 23): involved in, IMP PMID:27099374
- RLP28 (receptor like protein 28): involved in, IMP PMID:27099374
- RLP30 (receptor like protein 30): involved in, IMP PMID:27099374
- ROC4 (rotamase CYP 4): acts upstream of or within, IMP PMID:18845687
- SKIP (chromatin protein family): acts upstream of or within, IEP PMID:19765229
- SUS1 (sucrose synthase 1): involved in, IEP PMID:14739263
- SUS3 (sucrose synthase 3): involved in, IEP PMID:14739263
- TNO1 (TGN-related, localized SYP41 interacting protein): involved in, IMP PMID:21521696

Further genes annotated to more specific terms (1):
- PCAP1 (plasma-membrane associated cation-binding protein 1)

Identifier: GO:0010555
Synonyms: response to mannitol stimulus
Parent terms: is a response to carbohydrate
Child terms with annotated genes: cellular response to mannitol stimulus (1)
